GOBP_NEGATIVE_REGULATION_OF_CHROMATIN_ORGANIZATION
Homo sapiens, MSigDB 2026.2.Hs, GO biological process

negative regulation of chromatin organization

Exact source: GO:1905268

Members (13):
- DNMT3L (DNA methyltransferase 3 like)
- DYRK1A (dual specificity tyrosine phosphorylation regulated kinase 1A)
- ELANE (elastase, neutrophil expressed)
- ERI1 (exoribonuclease 1)
- ERI2 (ERI1 exoribonuclease family member 2)
- ERI3 (ERI1 exoribonuclease family member 3)
- KDM1A (lysine demethylase 1A)
- KMT2A (lysine methyltransferase 2A)
- L3MBTL3 (L3MBTL histone methyl-lysine binding protein 3)
- PADI4 (peptidyl arginine deiminase 4)
- PHF2 (PHD finger protein 2)
- PHF8 (PHD finger protein 8)
- SAMD1 (sterile alpha motif domain containing 1)
